Organism: Homo sapiens
Source: miEAA, GO Annotations indirect mature

microRNAs (74):
- hsa-miR-1179
- hsa-miR-1199-5p
- hsa-miR-126-3p
- hsa-miR-1265
- hsa-miR-1277-5p
- hsa-miR-1304-3p
- hsa-miR-1470
- hsa-miR-147a
- hsa-miR-190a-3p
- hsa-miR-193a-5p
- hsa-miR-2116-3p
- hsa-miR-223-5p
- hsa-miR-297
- hsa-miR-3160-5p
- hsa-miR-3180-5p
- hsa-miR-3184-3p
- hsa-miR-330-3p
- hsa-miR-335-5p
- hsa-miR-3614-3p
- hsa-miR-3616-5p
- hsa-miR-3651
- hsa-miR-3691-3p
- hsa-miR-3924
- hsa-miR-423-3p
- hsa-miR-4257
- hsa-miR-4267
- hsa-miR-4297
- hsa-miR-4303
- hsa-miR-4469
- hsa-miR-4662a-5p
- hsa-miR-4667-3p
- hsa-miR-4670-3p
- hsa-miR-4691-5p
- hsa-miR-4762-3p
- hsa-miR-4766-5p
- hsa-miR-4768-5p
- hsa-miR-4769-3p
- hsa-miR-483-3p
- hsa-miR-495-5p
- hsa-miR-500a-5p
- hsa-miR-501-5p
- hsa-miR-5010-3p
- hsa-miR-5011-5p
- hsa-miR-511-3p
- hsa-miR-5196-3p
- hsa-miR-519d-5p
- hsa-miR-520a-5p
- hsa-miR-525-5p
- hsa-miR-532-3p
- hsa-miR-542-5p
- hsa-miR-5581-5p
- hsa-miR-567
- hsa-miR-5699-5p
- hsa-miR-573
- hsa-miR-574-5p
- hsa-miR-6502-3p
- hsa-miR-6515-3p
- hsa-miR-670-3p
- hsa-miR-6749-3p
- hsa-miR-6751-3p
- hsa-miR-6767-3p
- hsa-miR-6792-3p
- hsa-miR-6795-3p
- hsa-miR-6807-5p
- hsa-miR-6817-3p
- hsa-miR-6818-5p
- hsa-miR-6833-3p
- hsa-miR-6849-3p
- hsa-miR-6858-3p
- hsa-miR-6867-5p
- hsa-miR-6873-3p
- hsa-miR-6887-3p
- hsa-miR-7110-3p
- hsa-miR-7705

microRNA set: glycine binding (GO:0016594)
